chronic pancreatitis
Xenopus laevis, Alliance of Genome Resources disease annotations

A pancreatitis that is characterized by long-term inflamation of the pancreas.

Identifier: DOID:0051065
Parent terms: is a pancreatitis
Child terms with annotated genes: autoimmune pancreatitis (2)
Evidence codes: IEA electronic annotation

Associated genes (23):
- ngfr.L (nerve growth factor receptor L homeolog): marker via orthology, IEA based on NGFR (Hsa)
- jag1.L (jagged 1 L homeolog): marker via orthology, IEA based on JAG1 (Hsa)
- rnf2.L (ring finger protein 2 L homeolog): marker via orthology, IEA based on RNF2 (Hsa)
- bmi1.L (BMI1 proto-oncogene, polycomb ring finger L homeolog): marker via orthology, IEA based on BMI1 (Hsa)
- prss2.L (serine protease 2 L homeolog): implicated via orthology, IEA based on PRSS2 (Hsa)
- rnf2.S (ring finger protein 2 S homeolog): marker via orthology, IEA based on RNF2 (Hsa)
- ca2.S (carbonic anhydrase 2 S homeolog): implicated via orthology, IEA based on CA2 (Hsa)
- apoa4.S (apolipoprotein A4 S homeolog): marker via orthology, IEA based on APOA4 (Hsa)
- prss1.2.S (protease, serine, 1 (trypsin 1), gene 2 S homeolog): implicated via orthology, IEA based on PRSS1 (Hsa)
- il1b.S (interleukin 1 beta S homeolog): implicated via orthology, IEA based on IL1B (Hsa)
- ca2.L (carbonic anhydrase 2 L homeolog): implicated via orthology, IEA based on CA2 (Hsa)
- ctrc.L (chymotrypsin C L homeolog): implicated via orthology, IEA based on CTRC (Hsa)
- dll1.L (delta-like 1 L homeolog): marker via orthology, IEA based on DLL1 (Hsa)
- jag1.S (jagged 1 S homeolog): marker via orthology, IEA based on JAG1 (Hsa)
- dll1.S (delta-like 1 S homeolog): marker via orthology, IEA based on DLL1 (Hsa)
- ca1.L (carbonic anhydrase I L homeolog): implicated via orthology, IEA based on CA1 (Hsa)
- ngfr.S (nerve growth factor receptor S homeolog): marker via orthology, IEA based on NGFR (Hsa)
- bmi1.S (BMI1 proto-oncogene, polycomb ring finger S homeolog): marker via orthology, IEA based on BMI1 (Hsa)
- cftr.S (cystic fibrosis transmembrane conductance regulator S homeolog): implicated via orthology, IEA based on CFTR (Hsa)
- prss1.L (serine protease 1 L homeolog): implicated via orthology, IEA based on PRSS1 (Hsa)
- cftr.L (cystic fibrosis transmembrane conductance regulator L homeolog): implicated via orthology, IEA based on CFTR (Hsa)
- apoa4.L (apolipoprotein A4 L homeolog): marker via orthology, IEA based on APOA4 (Hsa)
- il1b.L (interleukin 1 beta L homeolog): implicated via orthology, IEA based on IL1B (Hsa)
